GO term: purine-specific nucleoside:sodium symporter activity
Species: Bos taurus
Database: Gene Ontology annotations
Description: Enables the transfer of a solute or solutes from one side of a membrane to the other according to the reaction: purine(out) + Na+(out) = nucleoside(in) + Na+(in).
Identifier: GO:0015390
Parent terms: is a solute:sodium symporter activity
Aspect: molecular function
Evidence codes: IBA biological aspect of ancestor; IEA electronic annotation

Genes annotated directly (1):
- SLC28A3 (solute carrier family 28 member 3): enables, IBA; IEA
